# Cpaaaa

Organism: Caenorhabditis elegans
Source: Alliance of Genome Resources curated wild-type expression

Embryonic cell of lineage Cpaaaa fuses into embryonic large hypodermal syncytium hyp7.

Genes expressed here (5):
- elt-3 (Transcription factor elt-3): (Nematoda Life Stage, immunohistochemistry) PMID:10191044
- lin-14 (Protein lin-14): (Nematoda Life Stage, immunohistochemistry) PMID:1916265; (Nematoda Life Stage, immunohistochemistry) PMID:2922060
- nhr-2 (Nuclear hormone receptor family member nhr-2): (Nematoda Life Stage, immunohistochemistry) PMID:9133437
- pal-1 (Homeobox protein pal-1): (Nematoda Life Stage, immunohistochemistry) PMID:11133155
- ten-1 (EGF-like domain-containing protein;Teneurin-1;Tox-GHH domain-containing protein): (Nematoda Life Stage, in situ reporter) PMID:22938866

Identifier: WBbt:0006151
Parent terms: is a embryonic cell; is a hyp7 precursor cell
